Curated Gene Ontology annotations of one organism
Evidence codes: EXP inferred from experiment; IDA direct assay; IMP mutant phenotype; IPI physical interaction; ISS sequence or structural similarity; NAS non-traceable author statement

Golgi membrane (cellular component, GO:0000139)
- ATG9 (Autophagy-related protein 9): located in, ISS

cytoplasm (cellular component, GO:0005737)
- EFT1 (Elongation factor 2): located in, ISS
- ATG4 (Probable cysteine protease ATG4): located in, ISS
- PGK1 (Phosphoglycerate kinase): located in, ISS
- SNX4 (Sorting nexin-4): located in, EXP PMID:15563611
- ATG1 (Serine/threonine-protein kinase ATG1): located in, ISS

cytoplasmic vesicle membrane (cellular component, GO:0030659)
- ATG9: located in, EXP PMID:16079180

cytosol (cellular component, GO:0005829)
- PEX20 (Peroxisome biogenesis protein 20): is active in, IDA PMID:16390998; is active in, IDA PMID:23344950

endoplasmic reticulum membrane (cellular component, GO:0005789)
- ATG2 (Autophagy-related protein 2): located in, ISS
- ATG9: located in, ISS

glyoxysome (cellular component, GO:0009514)
- ICL1 (Isocitrate lyase): located in, ISS

membrane (cellular component, GO:0016020)
- PEX6 (Peroxisomal ATPase PEX6): located in, EXP PMID:9447990
- PEX1 (Peroxisomal ATPase PEX1): located in, EXP PMID:9447990
- SNX4: located in, EXP PMID:15563611

mitochondrion (cellular component, GO:0005739)
- PGK1: located in, ISS

nucleus (cellular component, GO:0005634)
- ATG4: located in, ISS

peroxisomal matrix (cellular component, GO:0005782)
- PEX7 (Peroxisomal targeting signal 2 receptor): located in, EXP PMID:25009284; located in, EXP PMID:9472033
- PEX5 (Peroxisomal targeting signal receptor): located in, ISS
- PEX20: is active in, IDA PMID:16390998; is active in, IDA PMID:23344950; located in, EXP PMID:17209040

peroxisomal membrane (cellular component, GO:0005778)
- PEX13 (Peroxisomal membrane protein PEX13): located in, ISS
- PEX3 (Peroxisomal membrane protein PEX3): located in, EXP PMID:10359594; located in, EXP PMID:8702562; located in, EXP PMID:21576455
- PEX4 (Ubiquitin-conjugating enzyme E2 PEX4): located in, EXP PMID:8063827
- PEX2 (Peroxisomal biogenesis factor 2): is active in, IDA PMID:8628321
- PEX8 (Peroxisomal biogenesis factor 8): located in, EXP PMID:7738036
- PEX10 (Peroxisome biogenesis factor 10): located in, EXP PMID:7565793
- PEX5: located in, EXP PMID:7641682
- PEX12 (Peroxisome assembly protein 12): located in, ISS
- PEX14 (Peroxisomal membrane protein PEX14): located in, IDA PMID:11329173

phagophore assembly site (cellular component, GO:0000407)
- ATG4: located in, ISS

phagophore assembly site membrane (cellular component, GO:0034045)
- ATG2: located in, ISS
- ATG9: located in, EXP PMID:16079180
- ATG1: located in, ISS

vacuolar membrane (cellular component, GO:0005774)
- ATG8 (Autophagy-related protein 8): located in, ISS
- ATG9: located in, EXP PMID:16079180
- SNX4: located in, EXP PMID:15563611

ATP hydrolysis activity (molecular function, GO:0016887)
- PEX6: enables, ISS
- PEX1: enables, ISS

GTPase activity (molecular function, GO:0003924)
- EFT1: enables, ISS

S-(hydroxymethyl)glutathione dehydrogenase (NAD+) activity (molecular function, GO:0106322)
- FLD1 (S-(hydroxymethyl)glutathione dehydrogenase): enables, ISS

S-(hydroxymethyl)glutathione dehydrogenase (NADP+) activity (molecular function, GO:0106321)
- FLD1: enables, ISS

S-nitrosoglutathione reductase (NADH) activity (molecular function, GO:0080007)
- FLD1: enables, ISS

alcohol dehydrogenase (NAD+) activity (molecular function, GO:0004022)
- FLD1: enables, ISS

diamine oxidase activity (molecular function, GO:0052597)
- AOC1 (Amine oxidase): enables, IDA PMID:16846222

isocitrate lyase activity (molecular function, GO:0004451)
- ICL1: enables, ISS

methylisocitrate lyase activity (molecular function, GO:0046421)
- ICL1: enables, ISS

oxidoreductase activity (molecular function, GO:0016491)
- fet3 (Fet3 protein): enables, NAS PMID:11469807

phosphoglycerate kinase activity (molecular function, GO:0004618)
- PGK1: enables, ISS

protein binding (molecular function, GO:0005515)
- PEX13: enables, IPI with UniProtKB:Q9HG09 PMID:11329173
- ATG30 (Autophagy-related protein 30): enables, IPI with UniProtKB:Q8NJJ4 PMID:23559066; enables, IPI with UniProtKB:Q92262 PMID:23559066
- PEX17 (Pex17p): enables, IPI with UniProtKB:Q9HG09 PMID:11329173
- PEX3: enables, IPI with UniProtKB:I6LAD1 PMID:23559066; enables, IPI with UniProtKB:Q9HG09 PMID:11329173
- ATG8: enables, IPI with UniProtKB:I6LAD1 PMID:23559066
- PEX8: enables, IPI with UniProtKB:Q9HG09 PMID:11329173
- PEX7: enables, IPI with UniProtKB:Q2VUH8 PMID:16390998; enables, IPI with UniProtKB:Q2VUH8 PMID:23344950; enables, IPI with UniProtKB:Q9HG09 PMID:11329173
- PEX5: enables, IPI with UniProtKB:Q9HG09 PMID:11329173
- PEX14: enables, IPI with UniProtKB:Q2VUH8 PMID:16390998; enables, IPI with UniProtKB:Q92266 PMID:11329173; enables, IPI with UniProtKB:P33292 PMID:11329173
- PEX20: enables, IPI with UniProtKB:O59894 PMID:16390998; enables, IPI with UniProtKB:Q9HG09 PMID:16390998; enables, IPI with UniProtKB:O59894 PMID:23344950

protein carrier activity (molecular function, GO:0140597)
- PEX20: enables, IDA PMID:16390998; enables, IDA PMID:23344950

protein serine kinase activity (molecular function, GO:0106310)
- ATG1: enables, ISS

ubiquitin conjugating enzyme activity (molecular function, GO:0061631)
- PEX4: enables, EXP PMID:23344950

ubiquitin protein ligase activity (molecular function, GO:0061630)
- PEX2: enables, EXP PMID:23344950
- PEX10: enables, EXP PMID:23344950

iron ion transport (biological process, GO:0006826)
- fet3: involved in, IDA PMID:11469807

micropexophagy (biological process, GO:0000426)
- ATG7 (Ubiquitin-like modifier-activating enzyme ATG7): involved in, IMP PMID:10233149

peroxisome organization (biological process, GO:0007031)
- PEX2: involved in, IDA PMID:8628321

pexophagy (biological process, GO:0000425)
- ATG7: involved in, IMP PMID:10233149

protein import into peroxisome matrix (biological process, GO:0016558)
- PEX20: involved in, IDA PMID:16390998

protein import into peroxisome matrix, docking (biological process, GO:0016560)
- PEX14: involved in, NAS PMID:11329173

protein import into peroxisome matrix, receptor recycling (biological process, GO:0016562)
- PEX2: involved in, IMP PMID:23344950
- PEX10: involved in, IMP PMID:23344950
- PEX12: involved in, IMP PMID:23344950
- PEX20: involved in, IDA PMID:23344950

protein ubiquitination (biological process, GO:0016567)
- PEX2: involved in, IMP PMID:23344950
- PEX10: involved in, IMP PMID:23344950
- PEX12: involved in, IMP PMID:23344950

Organism: Komagataella pastoris
